Organism: Rattus norvegicus
Source: miEAA, miRBase Seed family mature

microRNAs (1):
rno-miR-23b-5p

microRNA set: GGUUCCU
